Set: abnormal erythroid progenitor cell morphology
Species: Mus musculus (genes given as human orthologs)
Database: Harmonizome dataset MPO Gene-Phenotype Associations
Description: any structural anomaly of a progenitor cell committed to the erythroid lineage (Mammalian Phenotype Ontology, MP_0008801)
Link: http://www.informatics.jax.org/searches/Phat.cgi?id=MP:0008801
Set type: phenotype
Association: gene-phenotype associations from phenotyping studies of knockout mice
Measurement: association by various assays depending on phenotype

Genes (78):
- TP53 (tumor protein p53)
- ERCC1 (ERCC excision repair 1, endonuclease non-catalytic subunit)
- OPRM1 (opioid receptor mu 1)
- FZR1 (fizzy and cell division cycle 20 related 1)
- EPO (erythropoietin)
- PTPN2 (protein tyrosine phosphatase non-receptor type 2)
- SH2B3 (SH2B adaptor protein 3)
- CBFA2T3 (CBFA2/RUNX1 partner transcriptional co-repressor 3)
- MIR144 (microRNA 144)
- DKC1 (dyskerin pseudouridine synthase 1)
- MYB (MYB proto-oncogene, transcription factor)
- SP3 (Sp3 transcription factor)
- IL10 (interleukin 10)
- AHSP (alpha hemoglobin stabilizing protein)
- IL6ST (interleukin 6 cytokine family signal transducer)
- GATA1 (GATA binding protein 1)
- VHL (von Hippel-Lindau tumor suppressor)
- ATP4A (ATPase H+/K+ transporting subunit alpha)
- SLC20A1 (solute carrier family 20 member 1)
- ANK1 (ankyrin 1)
- LHX2 (LIM homeobox 2)
- TET2 (tet methylcytosine dioxygenase 2)
- SP1 (Sp1 transcription factor)
- STEAP3 (STEAP3 metalloreductase)
- SAC3D1 (SAC3 domain containing 1)
- NR3C1 (nuclear receptor subfamily 3 group C member 1)
- SIN3B (SIN3 transcription regulator family member B)
- ARID4A (AT-rich interaction domain 4A)
- MYC (MYC proto-oncogene, bHLH transcription factor)
- IL13RA2 (interleukin 13 receptor subunit alpha 2)
- PICALM (phosphatidylinositol binding clathrin assembly protein)
- PKLR (pyruvate kinase L/R)
- IFNB1 (interferon beta 1)
- KMT2A (lysine methyltransferase 2A)
- RCOR1 (REST corepressor 1)
- DCC (DCC netrin 1 receptor)
- NCOA6 (nuclear receptor coactivator 6)
- SPTA1 (spectrin alpha, erythrocytic 1)
- CEBPA (CCAAT enhancer binding protein alpha)
- SLC4A1 (solute carrier family 4 member 1 (Diego blood group))
- TMPO (thymopoietin)
- IKZF1 (IKAROS family zinc finger 1)
- DCK (deoxycytidine kinase)
- MED30 (mediator complex subunit 30)
- FBXO7 (F-box protein 7)
- SENP1 (SUMO specific peptidase 1)
- EIF2AK2 (eukaryotic translation initiation factor 2 alpha kinase 2)
- NCOR2 (nuclear receptor corepressor 2)
- LYN (LYN proto-oncogene, Src family tyrosine kinase)
- RAPGEF2 (Rap guanine nucleotide exchange factor 2)
- TAL1 (TAL bHLH transcription factor 1, erythroid differentiation factor)
- NCKAP1L (NCK associated protein 1 like)
- PTPN6 (protein tyrosine phosphatase non-receptor type 6)
- EPOR (erythropoietin receptor)
- DYRK3 (dual specificity tyrosine phosphorylation regulated kinase 3)
- KLF13 (KLF transcription factor 13)
- RUNX1 (RUNX family transcription factor 1)
- OSMR (oncostatin M receptor)
- PKNOX1 (PBX/knotted 1 homeobox 1)
- SMAP1 (small ArfGAP 1)
- ZFPM1 (zinc finger protein, FOG family member 1)
- ASXL1 (ASXL transcriptional regulator 1)
- LIF (LIF interleukin 6 family cytokine)
- CHD2 (chromodomain helicase DNA binding protein 2)
- ARID3A (AT-rich interaction domain 3A)
- KAT6A (lysine acetyltransferase 6A)
- CD34 (CD34 molecule)
- LCN2 (lipocalin 2)
- TMOD3 (tropomodulin 3)
- LIG1 (DNA ligase 1)
- GATA2 (GATA binding protein 2)
- BRD1 (bromodomain containing 1)
- KIT (KIT proto-oncogene, receptor tyrosine kinase)
- JAK2 (Janus kinase 2)
- IL2RB (interleukin 2 receptor subunit beta)
- MIR451A (microRNA 451a)
- CCNE1 (cyclin E1)
- TFRC (transferrin receptor)
